Organism: Danio rerio
Source: Alliance of Genome Resources disease annotations
Evidence codes: IEA electronic annotation

Associated genes (1):
- smn1 (survival of motor neuron 1, telomeric): implicated via orthology, IEA based on SMN1 (Hsa), SMN2 (Hsa), Smn (Dme), Smn1 (Mmu)

Disease: juvenile spinal muscular atrophy
A childhood spinal muscular atrophy that has age of onset after 18 months and is characterized by muscle weakness after early childhood and the ability to stand and walk and that has material basis in homozygous or compound heterozygous mutation in the SMN1 gene on chromosome 5q13.
Identifier: DOID:12376
Synonyms: juvenile muscular atrophy; Kugelberg-Welander disease; Kugelberg-Welander syndrome; KWS; SMA3; SMA III
Parent terms: is a childhood spinal muscular atrophy
